nonprogressive cerebellar ataxia with mental retardation
Caenorhabditis elegans, Alliance of Genome Resources disease annotations

An autosomal dominant cerebellar ataxia that is characterized by early onset of nonprogressive cerebellar ataxia, developmental delay, intellectual impairment and cerebellar atrophy, and has material basis in autosomal dominant inheritance of mutation in the CAMTA1 gene.

Identifier: DOID:0050998
Synonyms: CAMTA1-related condition; CAMTA1-RELATED DISORDERS; CANPMR; CECBA; CEREBELLAR DYSFUNCTION WITH VARIABLE COGNITIVE AND BEHAVIORAL ABNORMALITIES; NONPROGRESSIVE CEREBELLAR ATAXIA WITH INTELLECTUAL DISABILITY
Parent terms: is a intellectual disability; is a autosomal dominant cerebellar ataxia
Evidence codes: IEA electronic annotation

Associated genes (1):
- camt-1 (Calmodulin-binding transcription activator homolog 1): implicated via orthology, IEA based on CAMTA1 (Hsa)
